Organism: Homo sapiens
Source: Harmonizome dataset GO Biological Process Annotations 2025
Set type: biological process
Association: gene-biological process associations from curated gene annotations
Measurement: association by literature curation

Genes (8):
- EXOSC8 (exosome component 8)
- EXOSC6 (exosome component 6)
- EXOSC5 (exosome component 5)
- EXOSC2 (exosome component 2)
- EXOSC9 (exosome component 9)
- EXOSC3 (exosome component 3)
- EXOSC7 (exosome component 7)
- EXOSC4 (exosome component 4)

Gene set: U4 snRNA 3'-end processing
Any process involved in forming the mature 3' end of a U4 snRNA molecule. (Gene Ontology, GO_0034475)
Link: http://amigo.geneontology.org/amigo/term/GO:0034475
